Relations of Homo sapiens RASGEF1B in MSigDB transcription factor motif sets, through Pathway Commons

RASGEF1B has its expression controlled by FOXF2; FOXO1; FOXO4; GCM1; LEF1; MAX; MEF2A; MYC; MYOD1; POU2F1; POU3F2; TCF3.